Organism: Canis lupus familiaris
Source: Gene Ontology annotations
Aspect: molecular function
Evidence codes: IBA biological aspect of ancestor; IEA electronic annotation

Genes annotated directly (3):
- PRMT7 (protein arginine methyltransferase 7): enables, IEA; IBA
- PRMT9 (protein arginine methyltransferase 9): enables, IEA; IBA
- PRMT6 (protein arginine methyltransferase 6): enables, IEA; IBA

Genes annotated directly: enables, IEA (9):
PRMT1, PRMT3, A0A8I3P325, PRMT2, CARM1, PRMT8, FBXO11, LOC609469, PRMT5

Further genes annotated to more specific terms (2):
METTL23, NDUFAF7

GO term: protein-arginine N-methyltransferase activity
Catalysis of the reaction: S-adenosyl-L-methionine + (protein)-arginine = S-adenosyl-L-homocysteine + (protein)-N-methyl-arginine.
Identifier: GO:0016274
Synonyms: PRMT activity
Parent terms: is a protein methyltransferase activity; is a arginine N-methyltransferase activity
Child terms with annotated genes: protein-arginine omega-N monomethyltransferase activity (5); protein-arginine omega-N asymmetric methyltransferase activity (9); protein-arginine omega-N symmetric methyltransferase activity (4); histone H3R17 methyltransferase activity (1); histone H4R3 methyltransferase activity (4); histone H3R2 methyltransferase activity (3); histone H2AR3 methyltransferase activity (1)
